GO term: prenylcysteine oxidase activity
Species: Canis lupus familiaris
Database: Gene Ontology annotations
Description: Catalysis of the reaction: S-prenyl-L-cysteine + O2 + H2O = a prenal + L-cysteine + H2O2.
Identifier: GO:0001735
Parent terms: is a oxidoreductase activity, acting on a sulfur group of donors, oxygen as acceptor
Aspect: molecular function
Evidence codes: IBA biological aspect of ancestor; IEA electronic annotation

Genes annotated directly (2):
- PCYOX1 (prenylcysteine oxidase 1): enables, IEA; IBA
- PCYOX1L (prenylcysteine oxidase 1 like): enables, IEA; IBA
